EPLC272H
Homo sapiens, Harmonizome dataset CCLE Cell Line Gene Mutation Profiles

disease: carcinoma, epidermoid (Cell Line Ontology, CLO_0002942)

Set type: cell line
Association: gene-cell line associations by mutation of gene in cell line
Measurement: gene mutation by hybrid capture sequencing

Genes (106):
- GPC3 (glypican 3)
- NF1 (neurofibromin 1)
- FLI1 (Fli-1 proto-oncogene, ETS transcription factor)
- RPS6KL1 (ribosomal protein S6 kinase like 1)
- TBX18 (T-box transcription factor 18)
- BIRC6 (baculoviral IAP repeat containing 6)
- NFIA (nuclear factor I A)
- LMNB2 (lamin B2)
- TNFRSF11B (TNF receptor superfamily member 11b)
- ROBO1 (roundabout guidance receptor 1)
- IL2RA (interleukin 2 receptor subunit alpha)
- AKAP12 (A-kinase anchoring protein 12)
- TTN (titin)
- ALPK2 (alpha kinase 2)
- TP63 (tumor protein p63)
- STK31 (serine/threonine kinase 31)
- PAX3 (paired box 3)
- TEK (TEK receptor tyrosine kinase)
- MDM2 (MDM2 proto-oncogene)
- ITPR1 (inositol 1,4,5-trisphosphate receptor type 1)
- ADAM28 (ADAM metallopeptidase domain 28)
- DST (dystonin)
- MCM3AP (minichromosome maintenance complex component 3 associated protein)
- ZFYVE9 (zinc finger FYVE-type containing 9)
- NR1H2 (nuclear receptor subfamily 1 group H member 2)
- NIPBL (NIPBL cohesin loading factor)
- PRKDC (protein kinase, DNA-activated, catalytic subunit)
- AKAP4 (A-kinase anchoring protein 4)
- RASA1 (RAS p21 protein activator 1)
- NEDD8 (NEDD8 ubiquitin like modifier)
- TCF21 (transcription factor 21)
- NRK (Nik related kinase)
- ZNF423 (zinc finger protein 423)
- NCAM1 (neural cell adhesion molecule 1)
- CDK3 (cyclin dependent kinase 3)
- ETV1 (ETS variant transcription factor 1)
- RGL4 (ral guanine nucleotide dissociation stimulator like 4)
- AAK1 (AP2 associated kinase 1)
- ALS2 (alsin Rho guanine nucleotide exchange factor ALS2)
- PDE4DIP (phosphodiesterase 4D interacting protein)
- RBPJ (recombination signal binding protein for immunoglobulin kappa J region)
- LRP1B (LDL receptor related protein 1B)
- MECOM (MDS1 and EVI1 complex locus)
- PIK3R1 (phosphoinositide-3-kinase regulatory subunit 1)
- CHD8 (chromodomain helicase DNA binding protein 8)
- FN1 (fibronectin 1)
- SMARCA4 (SWI/SNF related BAF chromatin remodeling complex subunit ATPase 4)
- RPS6KA5 (ribosomal protein S6 kinase A5)
- EIF4E (eukaryotic translation initiation factor 4E)
- VEGFC (vascular endothelial growth factor C)
- TSC1 (TSC complex subunit 1)
- HIF1A (hypoxia inducible factor 1 subunit alpha)
- ARID1A (AT-rich interaction domain 1A)
- NEK3 (NIMA related kinase 3)
- N4BP2 (NEDD4 binding protein 2)
- GUCY2C (guanylate cyclase 2C)
- CDK11B (cyclin dependent kinase 11B)
- ADGRG4 (adhesion G protein-coupled receptor G4)
- TNKS2 (tankyrase 2)
- EPHA3 (EPH receptor A3)
- ASPH (aspartate beta-hydroxylase)
- CREBBP (CREB binding lysine acetyltransferase)
- MAPK14 (mitogen-activated protein kinase 14)
- UBR5 (ubiquitin protein ligase E3 component n-recognin 5)
- RICTOR (RPTOR independent companion of MTOR complex 2)
- GRIA3 (glutamate ionotropic receptor AMPA type subunit 3)
- CARD10 (caspase recruitment domain family member 10)
- MAPKAPK3 (MAPK activated protein kinase 3)
- LAMA1 (laminin subunit alpha 1)
- EP300 (EP300 lysine acetyltransferase)
- TRPS1 (transcriptional repressor GATA binding 1)
- RFC4 (replication factor C subunit 4)
- IRF4 (interferon regulatory factor 4)
- MAP4K4 (mitogen-activated protein kinase kinase kinase kinase 4)
- MAP3K1 (mitogen-activated protein kinase kinase kinase 1)
- RGL3 (ral guanine nucleotide dissociation stimulator like 3)
- PGR (progesterone receptor)
- F8 (coagulation factor VIII)
- MAF (MAF bZIP transcription factor)
- CLTCL1 (clathrin heavy chain like 1)
- PGGT1B (protein geranylgeranyltransferase type I subunit beta)
- EIF2AK3 (eukaryotic translation initiation factor 2 alpha kinase 3)
- ILK (integrin linked kinase)
- EDN1 (endothelin 1)
- FMN2 (formin 2)
- STAG3 (STAG3 cohesin complex component)
- TOPBP1 (DNA topoisomerase II binding protein 1)
- GRIK1 (glutamate ionotropic receptor kainate type subunit 1)
- MSH3 (mutS homolog 3)
- CSNK2A1 (casein kinase 2 alpha 1)
- CXCL12 (C-X-C motif chemokine ligand 12)
- ACOXL (acyl-CoA oxidase like)
- ACACA (acetyl-CoA carboxylase alpha)
- FSCB (fibrous sheath CABYR binding protein)
- PDK4 (pyruvate dehydrogenase kinase 4)
- ADAM17 (ADAM metallopeptidase domain 17)
- RECQL4 (RecQ like helicase 4)
- DNAH8 (dynein axonemal heavy chain 8)
- HNF1A (HNF1 homeobox A)
- MAP3K14 (mitogen-activated protein kinase kinase kinase 14)
- NACA (nascent polypeptide associated complex subunit alpha)
- PDZRN4 (PDZ domain containing ring finger 4)
- CAMK2D (calcium/calmodulin dependent protein kinase II delta)
- AKAP9 (A-kinase anchoring protein 9)
- EDNRA (endothelin receptor type A)
- MLLT3 (MLLT3 super elongation complex subunit)
